PNCK (pregnancy up-regulated nonubiquitous CaM kinase)
Homo sapiens, KEA3, STRING library

Content: functional partners from STRING

Associated proteins (1234):
DTNBP1, NKAPL, CASTOR3P, RBFOX1, PAK1, MPP2, CALML4, ATG4A, CALR, MPPED1, HERC6, PRR35, HRH3, SRC, RCVRN, RHBDL3, SRRM3, PLD2, TRPM3, PIR, CDC25C, VAMP2, RAD54B, ORAI2, SLC2A13,
TIMM17B, TSSK4, DLG1, FXR1, STK39, SEC31B, STX1B, CAP2, CNTFR, BRINP1, ACBD7, LYZ, PPP6C, STK4, DRC9, CNTN1, CDK2, KRT37, CABP2, SPATA13, PTEN, BTBD6, TNC, PRKCG, NAPB,
RAB39B, FMR1, TYSND1, CFL2, TPM4, PINK1, SYT3, PLD1, WEE1, HORMAD2, ARRDC1, SLC26A1, SLC9C1, VSTM2B, ATG5, TSSK3, STMN4, RND3, ZIC4, GRM8, OSBP, ITPR3, MYL4, GRIN2B, NIM1K,
CLEC2L, TTC9B, LINGO1, SLC4A4, NTRK2, KCNU1, SPRR1B, CTXN3, ARL1, FRMPD4, CLSTN2, BNIP3, ATP2C2, SLC24A4, PPEF2, CSPG5, WDR86, RCAN2, BIN1, CAMKV, WNT9A, STX6, PRKACA, CALM3, CA10,
CBLN4, AFF2, SFMBT1, CDK18, FBXW7, MYT1L, GPR6, RNF208, BRSK2, EHBP1L1, CPE, HSFX1, RAB11B, TESC, GABRG2, DIRAS1, VAMP7, FBXW8, GABRA4, SLC6A3, KCNAB2, DIPK1C, SRPK2, PHF21B, RHEBL1,
CHST1, SPHKAP, MYO18A, AGT, A1BG-AS1, GABRD, CDK4, CNKSR3, EXTL1, PCDHB6, OSBP2, AKT1, NEFL, ANK2, RHOA, PACSIN1, SPATA21, RBM8A, PDIK1L, SCGN, MAPK15, SCN4B, H3C1, USP32, PAQR6,
INTS1, LGI3, GRID2, NLGN3, CNOT11, CCDC3, PEG3, SEPTIN3, CDK3, SLC39A6, STMN2, CSNK2A3, OPN1LW, MMD2, PDP2, NUMBL, AURKB, SOX10, GNG13, YWHAE, GRIK2, MEPE, FRK, SPOCK3, MYT1,
PRR18, ARF1, ITIH6, IFI44L, FBXW4, SLC12A5, TRAF7, SLC50A1, JPH3, VSTM2A, GAP43, TMEM179, ACSL4, DSP, PCDHGC5, CBLN1, DLG2, RSPO2, ITIH1, GPR158, CHP1, MYL10, RGS11, ITIH5, CACNA1B,
TNNC2, PTPRZ1, NACAD, PPP5C, CHCHD3, STX8, CRTAC1, RIMS4, PTPRN, RASD2, UBE2QL1, PCSK2, SLC39A12, MPDZ, PRKN, EFCAB7, PPP4C, OSBPL6, SPRR2D, SCN8A, NUDT1, MT3, MAP2K6, KCNJ9, TMEFF2,
INPP5J, TAC3, TRIP13, UNC5A, GRIA3, GRM4, COXFA4L2, SCN2A, WEE2, CRB2, ITPKB, INSRR, NFAT5, ATP4A, NAA11, PPP3CB, TDO2, FYN, TNNT2, HCN2, PTPRF, CTNND2, TCF12, PON3, CACNA1D,
RIT2, H3-7, EDN2, SYP, CLXN, MBL2, RHOJ, CPLX3, AKT3, CELF3, CNTNAP2, SYT4, OPALIN, NDUFA9, TMCC2, KCNAB1, RBM3, RPS6KB2, MAPK8IP1, ARL15, CSNK2A1, RAB11A, CDK6, PFKFB3, FGFR3,
MYO3B, RAB2A, SEZ6L2, NEUROD6, CDK14, SOWAHA, NCALD, ATP8A2, H3C14, PIM3, GRIN2D, CLSTN1, ARL4C, DDN, DIRAS3, CTNNA3, KCNH8, MAP3K8, CTDSP1, CDC42, GNAZ, ERC1, TDRD15, NGEF, SHC2,
GYS1, KRAS, FLNA, ITSN1, SHPRH, ADCY3, SYNGR3, MAPK1, ARL17A, RASL11B, ZCCHC12, PVALB, SNCB, TMEM235, CDKL2, CNTN2, H3C7, WFDC2, MRAS, CABLES2, NPTX1, REM1, AQP4, RPRML, GALNT17,
CTXN1, PIANP, CTDSPL2, KIF1A, ADCY5, CHEK2, CDK5, CHCHD6, RHOV, UCN, DLGAP3, SLC2A8, ITPR1, CYP19A1, NEFM, TAGLN3, GRM5, SGK2, TBC1D15, HSF2, GABBR2, ATP6V1G2, EFCAB11, ABHD3, PJA1,
EFCAB13, CDC25B, GABRA5, SHISA7, MEF2C, MYL2, ARL16, IPMK, WNT1, RHOU, PRRT1, TRIM23, ACCS, RABL2A, JPH4, GABARAPL1, VAMP8, TUBB4A, TCEAL6, CHRM4, TPM2, ERAS, SPOPL, RALB, EGLN3,
NCAN, GABRA1, DMC1, EDIL3, HSFX2, STXBP5L, OSBPL3, TBC1D17, H3C6, LHX2, RERG, FBXW10B, ATP1A2, CDK15, ITPKA, NTNG1, GNG3, PPP1CB, MYO5C, SLC17A7, RPGR, PABPC1L2B, CALML5, CALB1, PFKFB4,
PLEKHF1, LMTK3, TMEM278, ITIH4, TAPBP, NOS1AP, H3C12, RGS7BP, LCK, DRD5, H3C15, CETN1, MAGEE2, GFAP, HORMAD1, KLK6, UNC79, OGDHL, ARL4A, ZDHHC15, ITIH2, TDRD5, TPM1, PRKAA2, YWHAH,
CDK7, MAGI3, ADAM11, TMEM151B, VSNL1, COL23A1, TTBK1, GUCA1A, NRXN3, SLC2A6, TRIM2, KCNMA1, EEF2, PSMD10, HRAS, GRM3, SYT1, PPP2R2C, TRPC3, CAMKK2, MOSPD1, H2AZ2, RAP1A, RAPGEF4, ARL5C,
CLDN9, RASL11A, PLK5, CSNK1D, TMCC1, SNAP91, TIMM17A, RIMS1, CSNK1G1, LYN, MAPK3, WDR64, ELAVL4, MAPK11, SULF1, EEF1G, PTK6, SLC22A17, PDZD2, HTR5A, ACTN2, PPFIA4, H3C10, SULT4A1, MAP2K2,
ABCG4, KCNK9, ARRDC4, CHP2, ARL9, TSSK6, H3-5, CKB, CIB4, PPP3R1, ZIC1, ARF3, PRRT2, CTNNB1, PRKACB, KCNA2, PCDHB3, GABRB2, RHOBTB2, RUNX1T1, HS6ST3, ARL5A, NDRG4, RPS6KB1, RAP2C,
PSD, NEK7, PDZD4, RND1, NALCN, MYL12B, FBXW10, RYR1, GRIN2A, RHBDL1, RAD1, SPINT2, ZNF853, EPHA7, PCLO, SV2A, PPM1E, CDK20, RAB4B, MYL6, CACNA1E, MAPK8, CASKIN1, PPP3R2, APP,
RAD50, STX10, RYR2, KCNIP1, PPP5D1P, CS, GRIA4, DSTN, PRDX1, TEX28, SEC31A, MAPK7, CARD16, PKMYT1, FBXO16, RAD54L, STK32A, STK25, STK38L, UBD, ARL17B, ARL3, OCM2, TSSK2, FBXW9,
CHRM3, MYO3A, SH3GL2, APLP1, RALGAPA1, CDKL1, AURKC, ITIH3, DBH, LMTK2, KCNIP4, DLG4, CACNA1A, RASL10B, SMARCA2, CTDP1, SYNDIG1, ATG4B, DRC11, TDRD1, RAB6B, CHRM1, RHOT1, HSP90AB1, SLIT1,
DOCK3, SGK3, ARL10, GRIK1, TXNIP, TTN, PCDHB5, RALA, CAMK2B, YWHAZ, PRDX3, SLC6A7, CKMT1B, PCDHB2, PPP1R1B, UNC13B, CABP7, LRGUK, SEPTIN9, HSPA12A, SLC2A12, PROK2, PRKAR1B, WNT9B, HSPA5,
PRKX, KIF3C, CPLX1, KCNQ2, RIMBP2, RAP1GAP, CALM1, REM2, TEN1-CDK3, SGK1, IRAK4, ANO2, HAPLN2, MYL12A, MAP2K1, ANKRD24, DNM3, HEPN1, FAM43B, ANK3, CETN2, FBXO24, SPEG, NT5DC1, PNMA8B,
FGG, STK11, RHOD, SEC61A2, MYO18B, CREM, ACTN1, ADCK2, RAB2B, CAMK2A, MOS, CLHC1, H3-3A, BTBD2, ARL4D, CALY, CADM3, SYNRG, ASIC2, FXR2, TNNT3, PPP1CC, CNTN6, AURKA, EHBP1,
CHGA, ARRDC2, FIS1, NAA10, ATP2B2, SFMBT2, CADPS, C2, CDCA2, GDI1, MAPK14, CPNE6, CPLANE2, SLC25A6, SLITRK3, RRAS2, MAP2K4, RASD1, MEF2B, SLC25A31, PRKCQ, EGFLAM, NXPH3, DNAJC6, AIF1,
EPS15L1, CABLES1, KCNIP2, EFCAB8, RAP1B, MAP3K3, OPN4, ASTN1, CDH22, EEF1A2, CEND1, LRRTM3, SLC2A10, GRM1, URI1, IP6K3, MAPK8IP2, PMVK, RIT1, PPCDC, PPCS, BTBD3, CSNK2A2, CACNA1I, RASGEF1C,
GART, ROBO4, PIP5K1C, CTDNEP1, PRPF40B, PDYN, C2CD4C, SLC12A2, CLVS2, CDK10, ITPKC, CLTCL1, PPEF1, CRHR1, HSP90B1, RAC1, VCL, RNF17, RAB42, SORCS3, MYO5A, NPNT, RAB25, CALN1, PSMC3IP,
GRIK5, ULK3, PTPRT, HPCA, NEK6, CADM2, GET4, ARF6, MYOC, ZBTB1, PKD2, MYL11, CACNA1F, PTPN5, ACSS2, MYL1, KCNH7, RHEB, PLAC8, MAPK6, JAKMIP1, FAIM2, KCND2, ARHGDIG, SLC25A43,
ARF4, GABRB3, ASPNAT, BRSK1, CDK5R2, SPTBN4, H3C11, OLFM1, GUCA1B, CIB1, EFHD1, KCNAB3, SCN1A, ACSS1, PHKG1, SLC4A8, YWHAQ, PRDX4, ECT2L, GABRA6, OR10C1, MYL9, BLK, PPP1CA, NPPC,
ATP1A3, PSMD3, SHANK1, TSPAN7, GRIN1, PDK3, SYN2, GPN2, DLG3, CALM2, HSF4, RAB3D, GPA33, ENPP3, TRPV6, SBK1, PPP2R3A, NRXN1, ATP2B4, DRC8, ZNF488, SYT2, DRD2, ARL11, RHOC,
TUSC3, PHYHIP, TNN, PPP3CA, ADGRL3, CIB2, NUAK2, MYL3, ACTN3, PCDHB10, MAG, RHOBTB1, NUAK1, KCND1, NEK3, IPCEF1, HES1, HMGN5, FBXL16, RAB3A, SLC1A2, CACNG7, CPLX2, RHOBTB3, MUS81,
NRXN2, KCNC1, CTDSP2, RAC2, SPTBN2, PTPRS, CHD5, PTPRD, TPM3, STK3, MEF2D, GRM2, AIF1L, MYC, DNAJC27, ARL5B, NDUFA6, SPARCL1, NPTX2, DSCAML1, KCNA1, MAOB, BCAP31, RNF25, GABRG1,
CHEK1, STK38, KCNH4, H3C4, HMCN2, PRIMA1, RSU1, LRRC4B, PSD2, LRRTM1, ARHGEF25, NOVA1, CHRNA4, FAM163B, RHOG, APLP2, ABCC11, NEK2, TIMM50, GUK1, STK32C, SEPTIN5, PRDX2, ANK1, HAP1,
FGF3, KCNIP3, OLFM3, TNNC1, ATP2A1, RAB12, RASL12, S100A6, ASF1A, ACHE, CFL1, OCM, TMEM178A, RAP2B, TMEM59L, FOXO3, GRIA1, MAPK4, ANKRD37, PCSK1N, GLS2, TRPA1, H2AZ1, BECN1, SLC6A1,
ASF1B, PPM1F, NRGN, PLXNB3, HSP90AA1, SEC61A1, PHF8, ZDHHC22, HTR1A, HPGD, SYT7, KCNF1, SOX8, EPHA5, CDC25A, SLC32A1, OXSR1, LGI4, CACNG3, PDIA2, CADPS2, NXPH1, MYO5B, GNAO1, PKD2L1,
BRS3, STK16, TRIM16L, PAK4, DIRAS2, SMARCA4, PPP3CC, ABHD1, SCYL1, STIM2, CTNNBL1, KCNH1, DLGAP1, NOTCH2NLA, NYAP1, GDF1, HSF2BP, CDKL4, BIN3, PCDHB8, MAP2K7, OSBPL7, MLC1, CNTNAP5, PDP1,
NRAS, OLIG1, ITPR2, GYS2, GRB2, KCNH6, RAB14, MAPK9, SLC25A5, MAPK12, LRFN2, RHOH, CPS1, TTLL7, PATJ, RAB4A, APOD, CIB3, OPCML, ARL13B, VPS41, CALML3, RAB3B, CREB1, TSSK1B,
RHOF, CAT, CDK1, RHOQ, MTM1, H3C3, SLC6A8, CARTPT, CALB2, GRIK3, PHYHIPL, EPS15, PFKFB2, ZNF536, SLC25A4, SNAP25, YWHAG, PLCB1, ARL14, AKT2, B4GALNT4, LY6H, DLGAP2, CCK, ARHGEF4,
RAD17, ARRDC3, RAB3C, SRF, SCRT1, PCDHB7, SFN, GGT6, FAM13B, H3-3B, CST5, KRT4, L1CAM, HMGCLL1, MYO6, KIF5C, RHOT2, PIM2, CTDSPL, FBXW2, RERGL, WHRN, APC2, MAPK10, ARL6,
CABP1, STK26, PBDC1, STK35, SOHLH1, NCS1, ATP2B1, RAD51C, MYL7, ARL8B, MT-CO2, GRIA2, ADCY8, FBXL12, ATR, RHOB, FAM131B, HTRA1, ATP2A2, RNF112, FSTL5, TRARG1, DNM1, RND2, CADM4,
ERO1A, SOD1, BCAN, UNC13C, SLC6A11, RAP2A, CLTC, STX1A, ADCY1, ATP2A3, DUSP26, SLITRK2, PFKFB1, H3C8, PCDHB13, PLCB4, TUBB2B, RAC3, PAK3, HTR2C, KIF11, SMOC2, SYN1, ORAI3, RAB39A,
MAP2K3, C1QL2, HSF1, PIM1, KCNK4, EFCAB9, H3-4, NKAIN2, SPINK7, CABP4, CA9, AK4, VAMP1, KCNJ4, PPFIA2, GEM, PAK2, RRAD, ATG7, SPRR2E, ARRDC5, PTK7, PLP1, UBLCP1, CDC7,
SYNPR, LRTM2, H3C13, YWHAB, RASL10A, TDRD7, CACNA1C, NTNG2, CSK, PPFIA3, DRD1, WSCD2, EFCAB6, KIF5A, SYN3, EFCAB3, TMEM151A, H3C2, CAMK1G, PIK3C3, PCDH8, OSBPL1A, KCNH2, NDUFA1, HCK,
SMCHD1, GUCA1C, TDRD6, MEF2A, STIM1, CNTNAP4, NUP62CL, MAP2, DUSP9, BTBD17, ACTL6B, ASB2, GRID1, GPM6B, ATF4, PCDHB4, ADCYAP1R1, KRT35, ATP2B3, MYL6B, BRINP2, RIMS3, HHATL, KCNH3, STOX1,
CABP5, OSBPL2, SPO11, HPCAL4, BTBD1, RGS8, ARF5, NTSR2, MAP2K5, GRIN2C, CETN3, SND1, HSF5, STK32B, MYL5, GAPDH, GAPDHS, NUMB, KDM5C, OCRL, PLA2G5, GABRB1, SHISA6, ACCSL, PPP2CB,
PRKAA1, NAP1L2, CACNA1S, MAP3K2, SPRR1A, EIF4E1B, PPP2CA, ADCY9, RYR3, SLC17A6, HAPLN4, SLC24A3, TPPP, PDIA3, SIRT1, MAPK13, STK24, SERPINB2, CASP7, RFPL1, RABL2B, CDK16, PRKACG, ACSS3, PARK7,
IDH3G, CDK17, CHL1, UNC13A, GAK, CDK9, IRAK1, SLC8A2, ZNF217, SCN3A, RRAS, BSN, NGB, CERS1, PTPN11, ARL8A, CAMKK1, ACTN4, HPCAL1, MAF1, ATP2C1, GSK3B, ENO2, CALML6, ERC2,
IGSF21, AK3, SPOP, HERC5, HMGCR, ELAVL3, ST8SIA3, KERA, ACSL3
